Organism: Gallus gallus
Source: Gene Ontology annotations
Aspect: biological process
Evidence codes: IEA electronic annotation

Genes annotated directly (2):
- CUL3 (cullin 3): involved in, IEA
- KLHL18 (kelch like family member 18): involved in, IEA

Further genes annotated to more specific terms (41):
- CCND1 (cyclin D1)
- FGF10 (fibroblast growth factor 10)
- CDC23 (cell division cycle 23)
- CPSF3 (cleavage and polyadenylation specific factor 3)
- RAD51B (RAD51 paralog B)
- NSMCE2 (NSE2/MMS21 homolog, SMC5-SMC6 complex SUMO ligase)
- RRM2B (ribonucleotide reductase regulatory TP53 inducible subunit M2B)
- SASS6 (SAS-6 centriolar assembly protein)
- RDX (radixin)
- RCC2 (regulator of chromosome condensation 2)
- KMT2E (lysine methyltransferase 2E)
- RAB11A (RAB11A, member RAS oncogene family)
- PLCB1 (phospholipase C beta 1)
- CCND2 (cyclin D2)
- CDC25A (cell division cycle 25A)
- LSM10 (LSM10, U7 small nuclear RNA associated)
- RRM2 (ribonucleotide reductase regulatory subunit M2)
- RRM1 (ribonucleotide reductase catalytic subunit M1)
- STIL (SCL/TAL1 interrupting locus)
- FBXO5 (F-box protein 5)
- CDC16 (cell division cycle 16)
- MTBP (MDM2 binding protein)
- LSM11 (LSM11, U7 small nuclear RNA associated)
- VPS4B (vacuolar protein sorting 4 homolog B)
- RGCC (regulator of cell cycle)
- SKA3 (spindle and kinetochore associated complex subunit 3)
- ANAPC7 (anaphase promoting complex subunit 7)
- CENPJ (centromere protein J)
- CCND3 (cyclin D3)
- ADAMTS1 (ADAM metallopeptidase with thrombospondin type 1 motif 1)
- DTL (denticleless E3 ubiquitin protein ligase homolog)
- RB1 (RB transcriptional corepressor 1)
- PLK1 (polo like kinase 1)
- CCNE1 (cyclin E1)
- STOX1 (storkhead box 1)
- ANKRD17 (ankyrin repeat domain 17)
- EIF4G1 (eukaryotic translation initiation factor 4 gamma 1)
- ADAM17 (ADAM metallopeptidase domain 17)
- RPTOR (regulatory associated protein of MTOR complex 1)
- ANAPC5 (anaphase promoting complex subunit 5)
- MAD2L1BP (MAD2L1 binding protein)

GO term: positive regulation of mitotic cell cycle phase transition
Any process that activates or increases the frequency, rate or extent of mitotic cell cycle phase transition.
Identifier: GO:1901992
Synonyms: up regulation of mitotic cell cycle phase transition; up-regulation of mitotic cell cycle phase transition; upregulation of mitotic cell cycle phase transition
Parent terms: is a positive regulation of mitotic cell cycle; is a positive regulation of cell cycle phase transition; is a regulation of mitotic cell cycle phase transition
Regulates: positively regulates mitotic cell cycle phase transition
Child terms with annotated genes: positive regulation of G2/M transition of mitotic cell cycle (11); positive regulation of mitotic metaphase/anaphase transition (10); positive regulation of G1/S transition of mitotic cell cycle (24)
